# larval prothoracic A-subperineurial glial cell

Organism: Drosophila melanogaster
Source: Alliance of Genome Resources curated wild-type expression

Any larval A-subperineurial glial cell (FBbt:00001259) that is part of some larval prothoracic neuromere (FBbt:00111030).

Genes expressed here (1):
- gcm (glial cells missing): (second instar larval stage, in situ reporter) PMID:17654713; (third instar larval stage, in situ reporter) PMID:17654713; 1 more

Identifier: FBbt:00001264
Synonyms: A-subperineurial glial cell of thoracic segment 1
Parent terms: is a larval thoracic A-subperineurial glial cell; part of larval prothoracic neuromere
